Organism: Homo sapiens
Source: Harmonizome dataset DisGeNET Gene-Disease Associations
Set type: disease
Association: gene-disease associations curated from genetic association studies
Measurement: genetic association by data aggregation from genome-wide association and other genetic association studies

Genes (62):
- ACE (angiotensin I converting enzyme)
- ELANE (elastase, neutrophil expressed)
- PTPN11 (protein tyrosine phosphatase non-receptor type 11)
- VEGFA (vascular endothelial growth factor A)
- KRAS (KRas proto-oncogene, GTPase)
- HSF4 (heat shock transcription factor 4)
- SUB1 (SUB1 regulator of transcription)
- HRAS (HRas proto-oncogene, GTPase)
- WFS1 (wolframin ER transmembrane glycoprotein)
- DRD4 (dopamine receptor D4)
- CFAP410 (cilia and flagella associated protein 410)
- EPO (erythropoietin)
- CRYAB (crystallin alpha B)
- CRYGD (crystallin gamma D)
- LMNA (lamin A/C)
- MERTK (MER proto-oncogene, tyrosine kinase)
- MT-CO2 (mitochondrially encoded cytochrome c oxidase II)
- ERBB2 (erb-b2 receptor tyrosine kinase 2)
- ERCC6 (ERCC excision repair 6, chromatin remodeling factor)
- GSTP1 (glutathione S-transferase pi 1)
- ICAM1 (intercellular adhesion molecule 1)
- PTGS2 (prostaglandin-endoperoxide synthase 2)
- CRYBB1 (crystallin beta B1)
- SOCS5 (suppressor of cytokine signaling 5)
- FTO (FTO alpha-ketoglutarate dependent dioxygenase)
- FYCO1 (FYVE and coiled-coil domain autophagy adaptor 1)
- CRYBB2 (crystallin beta B2)
- CCR5 (C-C motif chemokine receptor 5)
- IRF1 (interferon regulatory factor 1)
- NPHS2 (NPHS2 stomatin family member, podocin)
- IVNS1ABP (influenza virus NS1A binding protein)
- PTH (parathyroid hormone)
- WRN (WRN RecQ like helicase)
- STAT3 (signal transducer and activator of transcription 3)
- NLRX1 (NLR family member X1)
- CRYBB3 (crystallin beta B3)
- UNC45B (unc-45 myosin chaperone B)
- FTL (ferritin light chain)
- CRYBA2 (crystallin beta A2)
- MIP (major intrinsic protein of lens fiber)
- NHS (NHS actin remodeling regulator)
- POU5F1 (POU class 5 homeobox 1)
- SOCS3 (suppressor of cytokine signaling 3)
- MIF (macrophage migration inhibitory factor)
- GSTO2 (glutathione S-transferase omega 2)
- AVP (arginine vasopressin)
- EPHA2 (EPH receptor A2)
- CHMP4B (charged multivesicular body protein 4B)
- CRYAA (crystallin alpha A)
- BFSP1 (beaded filament structural protein 1)
- GYPB (glycophorin B (MNS blood group))
- CRYBA1 (crystallin beta A1)
- APP (amyloid beta precursor protein)
- SLC11A2 (solute carrier family 11 member 2)
- GYPA (glycophorin A (MNS blood group))
- CRYGC (crystallin gamma C)
- GJA8 (gap junction protein alpha 8)
- FLNA (filamin A)
- GYPE (glycophorin E (MNS blood group))
- GJA3 (gap junction protein alpha 3)
- BLM (BLM RecQ like helicase)
- NPHS1 (NPHS1 adhesion molecule, nephrin)

Gene set: Nuclear Non-Senile Cataract
Link: https://www.disgenet.org/browser/0/1/0/C1112705
